Gene set: KMRC1
Species: Homo sapiens
Database: Harmonizome dataset DepMap CRISPR Gene Dependency
Description: cell line derived from kidney (Cancer Cell Line Encyclopedia)
Link: https://depmap.org/portal/cell_line/ACH-000684
Set type: cell line
Association: gene-cell line associations by sensitivity of cell line to gene knockdown
Measurement: relative cell proliferation

Genes (453):
ZNF485, CBLIF, PCDH1, ZNF22, GGCT, CPA3, NPR3, GNRHR, CCDC14, OR4C11, AFAP1L2, SCGB1D2, GJB7, EPSTI1, ANKRD66, PPIP5K2, PTX4, OLFM4, GNG13, ZNF667, ITM2C, CEBPG, LRATD1, MKRN3, EFNA5,
SPINK7, AFDN, SLC26A7, BHLHE40, CSNK1A1L, ABCA13, VWA2, OR9Q2, RORB, PHOSPHO1, OR1A1, TRIM34, SIGLEC12, ARL4C, TSPAN11, MCF2L2, KRTAP13-4, BCL10, INO80D, KCNJ11, UCHL1, LYLDT1, CASS4, FAM47A, TCN2,
DDR2, PPM1K, CABP7, IL4, TTYH2, SLC9B2, GUCY1A2, APOL6, PIK3C2B, SLC25A37, KIF1A, SLC45A2, ZNF665, ZNF33B, ITGB3, RAB17, SFI1, PRRG2, TAS1R2, KLK2, PRUNE2, HCK, SIRPG, CORIN, MYDGF,
QKI, NTNG2, PPEF1, BPIFB3, PAK6, RBKS, CIMAP1D, ZNF133, SHROOM2, GYS2, TSHR, SLC4A9, ANKRD16, HOXA7, SPATA31G1, SYT2, NBPF3, C5orf47, SLC2A7, C20orf202, XAF1, EXOC3L1, LALBA, CCR5, CIMIP6,
GPR37L1, GJD4, THEM5, SLC18A2, ABHD12B, VIL1, USP29, TGOLN2, PAX8, SPATA3, FGD1, ZAR1, ZNF337, LRP4, RBPMS, KCNJ15, GPR31, APOLD1, NFAT5, LRRC52, DRC2, MINAR2, LRCH3, SEPTIN9, HSD17B6,
ZNF483, ZNF773, COQ8A, NES, SLC29A3, CRNN, SELENOM, BDH2, CDH2, RENBP, RNF148, PTCH2, ISLR, PLA2G4D, SLC22A12, SPATA31A3, ZNF98, FAM120AOS, RYR1, PPP1R13L, VSTM2L, KCTD8, CA3, MX2, SCN5A,
OR13A1, SLC51A, PCDHGA4, GPR148, TMEM86A, TPM3, PLSCR2, OR5A1, TRPV6, C17orf75, HCN1, PAX4, OR6X1, MKLN1, PLEKHB2, AAK1, OR6M1, EVA1A, OR2G6, TMEM182, AQP2, PKP2, RBM11, P2RY1, D2HGDH,
SMAD1, ZNF581, PAMR1, TPMT, SFMBT1, GBA1, PHC1, SLC9A9, IL36R, NCKAP1L, VTCN1, TMTC1, GGT6, CYB5R5, FAM186B, TPM4, H2BW1, TGM3, OR1C1, KCNE1, XYLT1, AMBN, SLC25A15, SLC2A13, DCLK1,
SLC10A4, CCR6, OR2L13, DBNDD1, ZC3HAV1, GPR149, GPR137C, ALOX15, TMEM250, FSIP2, LARGE2, RASGEF1A, MDC1, ZG16, NCOA6, CAND2, PGAM2, KRT79, RET, XTBD1, SLC6A8, KDR, FETUB, C10orf53, RTP1,
PCP2, C4orf46, MARCHF8, VPS37C, CRIP3, VANGL2, TLCD3B, AGXT, MLF1, MTTP, RD3, KLK3, C1QB, MAB21L4, MCU, RFX6, RALYL, ZNF789, MMP11, FGFBP2, SEPTIN11, DPP7, CATSPERE, FLYWCH2, EEPD1,
PYGM, SERINC4, CD300A, VAV2, S100A13, TMEM230, GNPNAT1, RTP4, RTN4RL2, DISP1, PHKG1, SP7, SUN5, RMND5B, BPIFB2, MSRB2, SPACA4, GANC, PAPSS2, MGRN1, PAGE1, XRCC4, FAM135B, CIB4, OVGP1,
EPPIN, PIGH, HSD3B1, RUSC1, CRHR2, OLFML3, MUSK, SLC26A5, VASH2, SNX31, IL18R1, ETV7, SOSTDC1, CDHR1, RTN3, ZNF28, SBK2, UGT2A3, SULT1A2, RPL22L1, ZNF615, KRTAP19-4, KRT4, SFTPA2, CDH23,
GPAT2, ASIC5, CACNA1S, VEZF1, KNG1, GABRR2, PNPLA2, ACSM3, CLPS, JMJD7, SYPL2, PITPNM3, CALD1, KRT10, LSMEM2, SPHK2, TRPV3, EBF2, OR2A2, GABRA3, LRP12, STK32B, ACTA1, AUH, ADAMTS12,
INPP4A, LRIT1, CALCRL, CPA6, GPR45, CCL14, MCFD2, ANKRD39, RASA4B, CALN1, STT3B, SPMAP2L, B3GNT3, XPNPEP1, TOMM34, KLK15, ZNF25, CYB5D2, STPG3, NFKB2, SNX10, FOXI1, ZNF280C, CNBD2, DPYSL3,
SASH1, HNF1B, CREBRF, GRIN2B, KRT84, TRPA1, PIDD1, PAEP, MKRN2OS, JAZF1, WASHC2A, SYT3, SIRT6, PEX5L, RHOG, CELF3, ADAMTSL4, ZNF835, KSR1, ABCC9, ANTXRL, CBY2, FBN3, CD84, SEC23IP,
RNF41, AMZ1, SCAND1, CCDC74B, LYZ, TNXB, PHF7, CNKSR2, PCOLCE2, EXOG, LYG2, KIR2DL1, MUCL3, SLC8A2, NUDT22, LRRC32, MAGEB16, IGLON5, GORASP1, SLC51B, PDZK1IP1, CCDC180, ST6GAL1, NFATC4, R3HDM1,
TMEM176B, DENND1B, OR51S1, CERT1, PTPN1, CNBD1, NLRP2, ZNF749, NAALADL2, NTRK2, FBXL13, UBASH3A, HOMER2, ENTPD2, DEK, RNF32, PILRA, DPYSL4, TLR9, ATP5MC2, TPM1, RSAD1, UBE2O, FANCG, TP53I13,
OR8J3, LUZP1, SLITRK3, TRAPPC14, YWHAH, SPG21, CD74, PGM5, SOWAHC, CIRBP, KCNK1, TMEM82, NR4A2, COL14A1, CRYBB3, TSPAN4, UBE2Q1, TRIM31, SACS, IL24, GPSM3, EN1, CC2D2A, PKD1L1, YY1AP1,
OCSTAMP, RRAGD, ZNF396
